Organism: Homo sapiens
Source: miEAA, NPInter mature

microRNAs (56):
- hsa-miR-4328
- hsa-miR-371a-3p
- hsa-miR-541-3p
- hsa-miR-4253
- hsa-miR-654-3p
- hsa-miR-4304
- hsa-miR-626
- hsa-miR-205-3p
- hsa-miR-376b-3p
- hsa-miR-892a
- hsa-miR-302a-3p
- hsa-miR-1253
- hsa-miR-4288
- hsa-miR-888-3p
- hsa-miR-629-3p
- hsa-miR-1290
- hsa-miR-570-3p
- hsa-miR-3143
- hsa-miR-223-3p
- hsa-miR-586
- hsa-miR-4287
- hsa-miR-4276
- hsa-miR-744-3p
- hsa-miR-30d-3p
- hsa-miR-513b-5p
- hsa-miR-454-3p
- hsa-miR-632
- hsa-miR-607
- hsa-miR-3145-3p
- hsa-miR-3065-3p
- hsa-miR-300
- hsa-miR-1260b
- hsa-miR-1245a
- hsa-miR-381-3p
- hsa-miR-890
- hsa-miR-548x-3p
- hsa-miR-186-3p
- hsa-miR-1260a
- hsa-miR-190b-5p
- hsa-miR-2277-3p
- hsa-miR-26b-3p
- hsa-miR-142-3p
- hsa-miR-376a-5p
- hsa-miR-4329
- hsa-miR-592
- hsa-miR-26a-2-3p
- hsa-miR-150-3p
- hsa-miR-448
- hsa-miR-4308
- hsa-miR-875-3p
- hsa-miR-3148
- hsa-miR-376a-3p
- hsa-miR-15b-3p
- hsa-miR-944
- hsa-miR-3163
- hsa-miR-361-3p

microRNA set: KCTD12
